# genital tubercle epithelium

Organism: Mus musculus
Source: Alliance of Genome Resources curated wild-type expression
Aspect: anatomical structure

Genes expressed here (26):
- Elf4 (E74 like ETS transcription factor 4): (TS23, RNA in situ)
- Isl1 (ISL1 transcription factor, LIM/homeodomain): (TS20, immunohistochemistry) PMID:31558700
- Mdk (midkine): (TS22, immunohistochemistry) PMID:7867507
- Wnt9b (WNT family member 9B): (TS21, RNA in situ) PMID:24852367; (TS20, RNA in situ) PMID:24852367
- Col17a1 (collagen, type XVII, alpha 1): (TS21, RNA in situ) PMID:20510229
- Cyp26a1 (cytochrome P450, family 26, subfamily a, polypeptide 1): (TS22, RNA in situ) PMID:11744378
- Cdh1 (cadherin 1): (TS20, immunohistochemistry) PMID:25968320; (TS21, immunohistochemistry) PMID:31883643; 2 more
- Dgkk (diacylglycerol kinase kappa): (TS24, immunohistochemistry) PMID:26162297; (TS26, immunohistochemistry) PMID:26162297
- Notch1 (notch 1): (TS21, RNA in situ) PMID:15882997
- Shh (sonic hedgehog signaling molecule): (TS20, RNA in situ) PMID:24479159; (TS20, RNA in situ) PMID:36680528
- Trp63 (transformation related protein 63): (TS20, immunohistochemistry) PMID:36680528
- Wnt3 (WNT family member 3): (TS21, RNA in situ) PMID:24852367; (TS20, RNA in situ) PMID:24852367
- Dkk1 (dickkopf WNT signaling pathway inhibitor 1): (TS21, RNA in situ) PMID:24479159
- Ctnnb1 (catenin beta 1): (TS20, immunohistochemistry) PMID:36680528
- Dsc3 (desmocollin 3): (TS21, RNA in situ) PMID:20510229
- Ppp1r12a (protein phosphatase 1, regulatory subunit 12A): (TS22, immunohistochemistry) PMID:31883643; (TS21, immunohistochemistry) PMID:31883643
- Fgf8 (fibroblast growth factor 8): (TS20, RNA in situ) PMID:30714224; (TS20, RNA in situ) PMID:36680528
- Fgfr2 (fibroblast growth factor receptor 2): (TS22, RNA in situ) PMID:7655084; (TS24, RNA in situ) PMID:7655084
- Foxa2 (forkhead box A2): (TS20, RNA in situ) PMID:32645357; (TS22, RNA in situ) PMID:32645357; 1 more
- Cxcl14 (C-X-C motif chemokine ligand 14): (TS21, RNA in situ) PMID:20510229
- Wnt7a (WNT family member 7A): (TS21, RNA in situ) PMID:20510229
- Sostdc1 (sclerostin domain containing 1): (TS21, RNA in situ) PMID:20510229
- Syt13 (synaptotagmin XIII): (TS21, RNA in situ) PMID:20510229
- Foxa1 (forkhead box A1): (TS20, RNA in situ) PMID:32645357; (TS22, RNA in situ) PMID:32645357; 1 more
- Ptn (pleiotrophin): (TS22, immunohistochemistry) PMID:7867507
- Pgr (progesterone receptor): (TS20, immunohistochemistry) PMID:17574608

Further genes annotated to more specific terms (4):
- Ar (androgen receptor)
- Dbndd2 (dysbindin domain containing 2)
- Efnb2 (ephrin B2)
- Leat1 (lncRNA Efnb2 associated transcript 1)

Identifier: EMAPA:36386
Parent terms: is a reproductive system epithelium; part of genital tubercle
Child terms with annotated genes: genital tubercle surface epithelium (6)
